GO term: positive regulation of T cell costimulation
Species: Homo sapiens
Database: Gene Ontology annotations
Description: Any process that activates or increases the frequency, rate or extent of T cell costimulation.
Identifier: GO:2000525
Synonyms: positive regulation of T cell co-stimulation; positive regulation of T lymphocyte costimulation; positive regulation of T-cell co-stimulation; positive regulation of T-cell costimulation; positive regulation of T-lymphocyte costimulation
Parent terms: is a positive regulation of T cell activation; is a regulation of T cell costimulation
Regulates: positively regulates T cell costimulation
Child terms with annotated genes: positive regulation of CD4-positive, alpha-beta T cell costimulation (1)
Aspect: biological process
Evidence codes: IEA electronic annotation; ISS sequence or structural similarity

Genes annotated directly (1):
- CCR7 (C-C motif chemokine receptor 7): involved in, ISS; IEA

Further genes annotated to more specific terms (1):
- TNFSF4 (TNF superfamily member 4)
